positive regulation of vitamin D biosynthetic process
Homo sapiens, miEAA, miRPathDB GO Biological process mature

microRNAs (1):
hsa-miR-24-3p
